Organism: Mus musculus
Source: miEAA, miRPathDB GO Biological process mature

microRNAs (1):
mmu-miR-1960

microRNA set: cellular response to manganese ion
